# Ras-like guanine nucleotide exchange factor, N-terminal

Organism: Homo sapiens
Source: Harmonizome dataset InterPro Predicted Protein Domain Annotations
Set type: protein domain
Association: protein-protein domain associations by sequence similarity to domain signatures
Measurement: association by computational motif search

Genes (22):
- KNDC1 (kinase non-catalytic C-lobe domain containing 1)
- RALGDS (ral guanine nucleotide dissociation stimulator)
- RAPGEF1 (Rap guanine nucleotide exchange factor 1)
- RAPGEF2 (Rap guanine nucleotide exchange factor 2)
- RAPGEF3 (Rap guanine nucleotide exchange factor 3)
- RAPGEF4 (Rap guanine nucleotide exchange factor 4)
- RAPGEF5 (Rap guanine nucleotide exchange factor 5)
- RAPGEF6 (Rap guanine nucleotide exchange factor 6)
- RASGEF1A (RasGEF domain family member 1A)
- RASGEF1B (RasGEF domain family member 1B)
- RASGEF1C (RasGEF domain family member 1C)
- RASGRF1 (Ras protein specific guanine nucleotide releasing factor 1)
- RASGRF2 (Ras protein specific guanine nucleotide releasing factor 2)
- RASGRP1 (RAS guanyl releasing protein 1)
- RASGRP2 (RAS guanyl releasing protein 2)
- RASGRP3 (RAS guanyl releasing protein 3)
- RASGRP4 (RAS guanyl releasing protein 4)
- RGL1 (ral guanine nucleotide dissociation stimulator like 1)
- RGL2 (ral guanine nucleotide dissociation stimulator like 2)
- RGL3 (ral guanine nucleotide dissociation stimulator like 3)
- SOS1 (SOS Ras/Rac guanine nucleotide exchange factor 1)
- SOS2 (SOS Ras/Rho guanine nucleotide exchange factor 2)

Link: https://www.ebi.ac.uk/interpro/entry/IPR000651
